Gene list: Amusia
Species: Homo sapiens
Database: Harmonizome dataset DISEASES Text-mining Gene-Disease Association Evidence Scores 2025
Description: An agnosia that is a loss of the ability to recognize musical notes, rhythms, and intervals. (Human Disease Ontology, DOID_0060132)
Set type: disease
Association: gene-disease associations from automated text-mining of biomedical literature
Measurement: association by text-mining

Genes (33):
AVPR1A, FOXP2, GRN, CPZ, DCDC2, RGMA, CYP2C18, ADM5, SLC6A4, TWNK, ACOT13, S100A6, PLXNA2, POLI, RIPOR2, BCHE, DUSP26, KIAA0319, DNAAF4, VRK2, GPM6A, SLITRK1, AMIGO1, ACHE, MMAA,
OXT, TDP2, MPV17, CELF4, GDF15, KCNC3, PPP1R9B, P4HB
